snRNA pseudouridine synthesis
Mus musculus, Gene Ontology annotations

The intramolecular conversion of uridine to pseudouridine in an snRNA molecule.

Identifier: GO:0031120
Parent terms: is a pseudouridine synthesis; is a snRNA modification
Aspect: biological process
Evidence codes: IBA biological aspect of ancestor

Genes annotated directly (3):
- Dkc1 (dyskeratosis congenita 1, dyskerin): involved in, IBA
- Nhp2 (NHP2 ribonucleoprotein): involved in, IBA
- Nop10 (NOP10 ribonucleoprotein): involved in, IBA
